# L-tyrosine:2-oxoglutarate aminotransferase activity (GO:0004838)

Organism: Mus musculus
Source: miEAA, GO Annotations indirect mature

microRNAs (1):
mmu-miR-590-3p
